Organism: Homo sapiens
Source: Harmonizome dataset Reactome Pathways 2024
Set type: pathway
Association: protein-pathway associations from curated pathways
Measurement: association by literature curation

Genes (41):
RXRG DHRS3 PDHA2 PPARD PDHB RARG RARA ADH1C ALDH1A3 ALDH1A2 FABP5 CYP26A1 DLAT RDH5 CYP26C1 SDR16C5 CRABP1 DHRS4 RDH13 ADH1A AKR1C3 RARB ALDH8A1 PDK1 ALDH1A1
PDK4 PDK3 RDH16 DLD CYP26B1 RDH14 PDHA1 RXRA RDH11 ADH4 PDHX PDK2 RXRB CRABP2 DHRS9 RDH10

Gene list: Signaling by Retinoic Acid
Link: https://reactome.org/PathwayBrowser/#/R-HSA-5362517
